establishment or maintenance of microtubule cytoskeleton polarity
Xenopus laevis, Gene Ontology annotations

Any cellular process that results in the specification, formation or maintenance of polarized microtubule-based cytoskeletal structures.

Identifier: GO:0030951
Parent terms: is a microtubule cytoskeleton organization; is a establishment or maintenance of cytoskeleton polarity
Aspect: biological process
Evidence codes: IEA electronic annotation

Genes annotated directly (2):
- ckap5.L (cytoskeleton associated protein 5 L homeolog): acts upstream of or within, IEA
- ckap5.S (cytoskeleton associated protein 5 S homeolog): acts upstream of or within, IEA
